# CAAGUGG

Organism: Mus musculus
Source: miEAA, miRBase Seed family mature

microRNAs (1):
mmu-miR-7088-5p
